# mitotic prophase

Organism: Danio rerio
Source: ZFIN single-gene phenotypes, by affected structure or process
Aspect: biological process

The cell cycle phase which is the first stage of M phase of mitosis and during which chromosomes condense and the two daughter centrioles and their asters migrate toward the poles of the cell.

Genes whose perturbation gives this phenotype (1):
- ticrr (TopBP1-interacting, checkpoint, and replication regulator): (temporally extended) ticrr<hi1573Tg/hi1573Tg> ZDB-PUB-100119-22

Identifier: GO:0000088
Parent terms: is a prophase; part of mitotic M phase
